increased alpha-beta t cell number
Mus musculus (genes given as human orthologs), Harmonizome dataset MPO Gene-Phenotype Associations

greater number of T cells that expresses an alpha-beta T cell receptor complex (Mammalian Phenotype Ontology, MP_0012764)

Link: http://www.informatics.jax.org/searches/Phat.cgi?id=MP:0012764
Set type: phenotype
Association: gene-phenotype associations from phenotyping studies of knockout mice
Measurement: association by various assays depending on phenotype

Genes (157):
RASGRP1, TNF, IL6ST, TMEM127, CLEC4G, IER3, MIR155, CHD2, CD274, TAP1, FBXO7, IL15RA, HP1BP3, MYSM1, ABCG1, BMF, CYBC1, IL2RB, PRKCH, PPM1D, SETD1A, NLRP3, SPNS2, RRAS, PTPN22,
NDFIP1, MPZL2, CD4, ADCYAP1, TNFAIP3, TNIP1, SGMS1, TNFSF12, SLC39A3, ITGAM, UNC13D, E2F1, CRTAM, SPTA1, SETDB1, IL13RA1, PPP5C, AKAP9, MPG, ENTPD7, BACH2, CDK6, LAT, CXCR2, SH2D1A,
JAK3, TCF12, TIMMDC1, MMP9, CD19, TOM1L2, TNFRSF21, ZNF175, CD40LG, CARD11, CDK5RAP2, LAIR1, FOXP3, NFIL3, REG3G, CIITA, PTPN13, SIGLEC1, ITGAD, THBS1, HELLS, ARL4D, RC3H1, PLA2G2D, CCL13,
HLA-DOA, SYTL1, BCL11B, CD8A, CDKN2A, PRMT3, ZC3H12D, CPAP, MAP4K5, ITGAL, IL9R, PDCD1, HLA-DQB1, BBC3, EPM2A, SGPL1, BHLHE40, IL10, NPY1R, LAG3, HAVCR1, TGFB1, DCK, CCR7, SCARF1,
ACSL3, ID3, PDCD1LG2, S1PR1, IL17RA, SACK1G, GPR15, ITK, USP42, DLL1, APOE, CHD7, ITGB2, RUNX1, CD48, COL10A1, CD74, HMGN5, FOXP2, PNP, DUSP4, ACKR4, MTOR, ZBTB7B, NFKB2,
SYK, POLB, RGS3, LGALS9B, BCL2L11, WDTC1, BTK, NOD2, BLNK, HLA-DQA1, PITX3, IFNG, STK17B, PIK3C2A, B2M, IL2, CCR4, UNC93B1, VTCN1, ANPEP, ADRM1, CTSV, NCOA3, CBFB, HLA-A,
BCL11A, NEDD4, IRF1, TBX21, GRAP, CCR2, TRIB2
